# euchromatin

Organism: Homo sapiens
Source: Harmonizome dataset COMPARTMENTS Text-mining Protein Localization Evidence Scores
Set type: cellular component
Association: protein-cellular component associations from automated text-mining of biomedical literature
Measurement: association by text-mining

A dispersed and relatively uncompacted form of chromatin. (Gene Ontology, GO_0000791)

Genes (168):
H3-3A, H3-3B, H3-7, EHMT1, CBX5, H4C4, H4C5, H4C1, H4C14, H4C2, H4C3, H4C6, H4C11, H4C12, H4C15, H4C9, H4C8, H4C16, H4C13, CBX3, H2AC18, H2AC20, H2AC19, CTCF, HMGB3,
TMED5, SUV39H1, H2BC21, MYNN, CXXC1, SETD1A, NANOG, ZNF160, ITFG1, EHMT2, H2AX, SHCBP1, MAGEA1, SUV39H2, H3C15, H3C13, H3C14, DNMT3A, GABRB3, HDAC9, SPANXA1, SPANXA2, HLCS, DNMT1, IER3IP1,
SETD2, SNRPN, ZNF33A, MT1H, NUDT2, CHD1, ZFP42, DNMT3B, KDM1A, ELP3, RELB, ATM, DNMT3L, TRIM24, ME3, IPPK, MACROH2A1, JAKMIP1, CHAF1A, CTTNBP2, SETDB1, SIRT1, MDC1, DPPA3, PRDM14,
GCM1, EP400, PRMT7, HIRA, PROM1, NTN4, CBX6, ADGRL3, ALKBH1, PCNA, ELP4, PIWIL2, H1-7, EOMES, IL33, BCL9, HMGN5, H2AZ2, SMARCA4, RBBP7, FGF2, MACROH2A2, GABPA, FRG1, RGS10,
NETO2, MBD1, WAPL, KAT5, VIPR2, CGB5, CGB7, SETD1B, SGF29, CGB3, RLBP1, CGB8, KDM4B, SMARCA2, HSPA4, SMARCA5, SMC4, MALL, ASCL2, SLC5A6, FGD1, PTMS, NIPBL, NMUR2, PPM1G,
NPPA, KDM5B, HSF1, GFI1B, UBE2B, MNX1, NSD2, CHRNE, HDAC4, PGK1, APRT, PRKDC, SIX5, BACH2, EPX, ATRX, H2AC14, H2AC7, OGT, H2AC17, H2AC12, H2AJ, H1-6, H2AC11, H2AC4,
H2AC8, ANKRD2, H2AB1, SLC5A5, SLC6A7, YEATS4, H2AB2, ING2, HOXA5, TET1, TIAL1, BAZ2A, BACE1, TTF1, FGFR1, SDF4, RHO, NPS
